Organism: Homo sapiens
Source: Enrichr library DepMap WG CRISPR Screens Broad CellLines 2019
Set type: genes whose CRISPR knockout reduces the fitness of a cancer cell line
Resource: https://depmap.org/

Genes (466):
CCDC184, RIF1, UBE2S, SLC25A19, DIDO1, FRG2C, RFK, DPPA5, FBXW7, UMPS, TYMS, HHEX, DSCC1, PIMREG, APRT, DDN, CAMLG, DROSHA, COX11, RANBP3, NMNAT1, STEAP3, ATP6V0D1, SETX, SPATA31A5,
CATSPERG, BOLA2, EMC2, TRAPPC2L, E2F8, CCDC137, CHTF18, BRD7, STK11, SAP130, TMEM167A, ASS1, DDX39B, SLC4A7, MTF1, DCAF15, YWHAZ, JHY, RPUSD3, ASIC1, EPC2, DDX19B, ZSWIM7, CCDC144A, PAICS,
DARS2, CA5A, THAP3, GATAD2A, COG6, PROCA1, MYL9, ASPM, ZMIZ1, TSC22D2, SMG8, ATP1B3, ASH2L, NFE2, ABT1, ATIC, PATZ1, KCNK5, SLC1A5, CIRSR, CYB5B, OGA, PBX2, MRPL22, GSE1,
KCNH3, MON2, HEXIM1, HS6ST1, LDB1, IFT140, MRPS28, EXOC2, RBM33, WDR83OS, SLC2A1, TSC2, SLC7A1, NIPBL, DPY30, NPIPA5, PRSS50, OR6C6, BCDIN3D, MED24, MEF2C, EIF3J, STX4, MIMS1, NCOA5,
VPS45, CCNE1, RAB10, CNTNAP1, IGFLR1, GABPB1, RRAD, ANKS6, DYNC1LI1, ZNHIT1, ARMC6, UBE2T, MAP1LC3B, PRODH, GART, BLM, KMT2D, RHOH, GFPT1, MARCHF5, XRCC1, SSB, CIT, RMI2, H3C11,
AP1G1, PEX1, DPM3, RAC3, ALG12, UBE2K, PCED1B, FAM186A, WDR86, KCTD5, DMXL1, CLPB, STMN1, CYP4F11, H2BC15, DCPS, SLBP, FRG1, COA5, DPH5, FPGS, HEATR3, MRPL24, ACSL3, CAND1,
PRAMEF5, CAD, PEX10, SRD5A3, JAK2, DPF2, DMRTA2, SLC39A10, AGO2, SMARCA4, MRM2, LAMTOR1, COX10, RBM34, ARID2, MMACHC, MTHFD1, VPS72, OGFR, HSD17B4, KLF7, GDF1, RAD1, MYB, SLC35G6,
TRIM49C, MCRS1, TNS2, CAB39, GOLGA6L10, TWF1, ADAR, ATP5MC1, ZNF469, FABP5, MRPS30, SMARCC1, KNTC1, MTR, RNF123, IER3IP1, CDH5, PI4KB, RFFL, TIMM17A, PTP4A2, ZZZ3, TAF6L, APC, ELAVL1,
KEAP1, ARID4B, CMIP, USH1G, FAM117A, TRMT6, FIS1, RFWD3, LPAR2, MGAT1, PLA2G12A, HDAC7, AXIN1, BRD2, TFAP4, ARPC2, KPNA6, CHCHD3, GPR61, ACTR5, GNPNAT1, PDCL, NUP37, PMM2, TRUB2,
SCAF11, TMEM208, BRD8, NUFIP1, PTAR1, SLC38A2, PIAS1, CRAMP1, FAM219A, ATP5F1A, PPIAL4D, ZNF174, SIVA1, SHOC2, LUC7L2, TBC1D28, KDM4A, GANAB, CSDE1, NSRP1, INTS12, TVP23C, DNAJB6, WDTC1, RBSN,
MNT, USP17L5, ZNF506, BRMS1, RBM15, LARP4, MTERF4, SNAP29, HCRTR1, MYO18A, WASHC3, MYLK2, TLCD3B, YTHDF2, COG7, CTBP2, NCOR1, STXBP3, ZNF100, ZNF133, H2AC18, COL17A1, SAMD4B, PRPF39, GGNBP2,
PAGR1, REX1BD, CPAMD8, RUNX1, ARPP19, XXYLT1, TMEM127, PPIAL4A, MTCH2, EP300, NAGLU, OGFOD1, TRNP1, TRNAU1AP, CEP350, ODR4, PTCD1, ZNF69, ABCG1, OR2A1, VCPIP1, MED23, CBFB, CNEP1R1, GFI1B,
GTF2F1, DLST, ZEB2, CDS2, FSAF1, ANKRD11, LIAS, UBE2G2, WBP1L, LMO2, TADA1, DDRGK1, MZF1, PABIR1, OSBP, TTF1, GOLGA7, TAF1A, TMT1A, E2F3, CEP68, MAD2L1BP, CDH15, SOS1, TIE1,
SCAF4, KRAS, TADA2B, NPIPB6, PDCD6IP, NAMPT, DEXI, HES1, CUL7, EEF1E1, COX19, ATF1, DMKN, ADSS2, H2BC3, MRTFA, IPPK, USP14, DYRK1A, MAPRE1, ZNF335, MEAF6, SCYL1, EMC6, RHOA,
MT2A, KHDC4, CHTOP, CEP135, SUDS3, ARHGAP11B, TAF5L, CTC1, TSLIG1, PRKCSH, PAXIP1, ZBTB7A, ZFPM1, H2AC14, ZFP36L2, DGCR8, PAQR3, ETV6, ZGRF1, NUP58, MYG1, H2BC10, NPIPB5, CHKA, PRODH2,
BRAF, CPLANE2, ACD, KRTAP19-3, CKS1B, ADNP, PTTG1, ZNF714, TROAP, NBPF15, TRIP13, SMAGP, KIF20A, SET, KIF18B, UQCR10, CBFA2T3, DHX29, AP1M1, CWC25, RBM5, VPS16, MRPL46, SP2, OR2A4,
VPS39, SETD1B, MED25, SREBF1, CEP55, VPS54, NISCH, AAAS, C19orf25, PCM1, LIN54, CCAR2, DLD, BRIP1, METTL23, PSME2, SYNCRIP, NFATC2IP, RREB1, CIAO2A, SHC1, PLEKHN1, PBRM1, SLC4A5, EIF2AK4,
RND1, MYLIP, CDC25A, RNF31, HSPA13, SPI1, PIWIL3, CTAGE9, RIPK3, KMT5A, CSF2RB, PFAS, RBX1, OGDH, WDR48, LIN52, DERL2, INO80B, CCNC, PARN, SLC20A1, TUBD1, DAZAP2, MSL1, SETD5,
COXFA4, ZC3H13, PTMA, PEX6, VPS37C, TAF13, SYVN1, UFSP2, SGPP1, VPS52, COX4I1, COA6, LCE1E, OR1E2, GON4L, RAB11A

Gene set: TF-1
